pancreatic cancer
Xenopus tropicalis, Alliance of Genome Resources disease annotations

An endocrine gland cancer located in the pancreas.

Identifier: DOID:1793
Synonyms: cancer of pancreas; cancer of the pancreas; malignant neoplasm of body of pancreas; malignant neoplasm of head of pancreas; malignant neoplasm of tail of pancreas; pancreas cancer
Parent terms: is a endocrine gland cancer; is a Pancreatic Neoplasms
Child terms with annotated genes: malignant exocrine pancreas neoplasm (125); pancreatic endocrine carcinoma (8); islet cell tumor (12); non-functioning pancreatic endocrine tumor (2)
Evidence codes: IEA electronic annotation

Associated genes (242):
- sncg: marker via orthology, IEA based on SNCG (Hsa)
- ugt1a1: implicated via orthology, IEA based on UGT1A7 (Hsa)
- cycs: implicated via orthology, IEA based on CYCS (Hsa)
- runx3: implicated via orthology, IEA based on RUNX3 (Hsa)
- LOC105946938: marker via orthology, IEA based on IL1B (Hsa) | implicated via orthology, IEA based on IL1B (Hsa)
- casp9: implicated via orthology, IEA based on CASP9 (Hsa)
- epx: implicated via orthology, IEA based on MPO (Hsa)
- LOC108647333: marker via orthology, IEA based on MUC5AC (Hsa)
- atm: implicated via orthology, IEA based on ATM (Hsa) | marker via orthology, IEA based on ATM (Hsa)
- abo.4: implicated via orthology, IEA based on ABO (Hsa)
- ccng1: implicated via orthology, IEA based on CCNG1 (Hsa)
- cat: marker via orthology, IEA based on CAT (Hsa)
- adh1b: implicated via orthology, IEA based on ADH1C (Hsa)
- XB22062350 (provisional ortholog of N-acetyltransferase 2): implicated via orthology, IEA based on NAT1 (Hsa); IEA based on NAT1 (Hsa), NAT2 (Hsa)
- LOC100497034: marker via orthology, IEA based on A4GNT (Hsa)
- adh1c: implicated via orthology, IEA based on ADH1C (Hsa)
- mtr (5-methyltetrahydrofolate-homocysteine methyltransferase): implicated via orthology, IEA based on MTR (Hsa)
- fancg (FA complementation group G): implicated via orthology, IEA based on FANCG (Hsa)
- smad3: implicated via orthology, IEA based on SMAD3 (Hsa)
- il1b: implicated via orthology, IEA based on IL1B (Hsa) | marker via orthology, IEA based on IL1B (Hsa)
- xrcc3: implicated via orthology, IEA based on XRCC3 (Hsa)
- rad51: marker via orthology, IEA based on Rad51 (Rno)
- ngfr: marker via orthology, IEA based on NGFR (Hsa)
- ccl20.2: marker via orthology, IEA based on CCL20 (Hsa)
- adgre5 (adhesion G protein-coupled receptor E5): marker via orthology, IEA based on ADGRE5 (Hsa)
- ercc4: implicated via orthology, IEA based on ERCC4 (Hsa)
- cckbr: implicated via orthology, IEA based on CCKBR (Hsa); IEA based on Cckbr (Rno) | marker via orthology, IEA based on Cckbr (Rno)
- anxa1: implicated via orthology, IEA based on ANXA1 (Hsa)
- mtap: marker via orthology, IEA based on MTAP (Hsa)
- tgfb1: marker via orthology, IEA based on TGFB1 (Hsa)
- muc5ac: marker via orthology, IEA based on MUC5AC (Hsa)
- kras: implicated via orthology, IEA based on KRAS (Hsa)
- cdk4: marker via orthology, IEA based on CDK4 (Hsa), Cdk4 (Rno)
- fscn1: marker via orthology, IEA based on FSCN1 (Hsa)
- ifng (interferon gamma): marker via orthology, IEA based on IFNG (Hsa)
- XB5802829: marker via orthology, IEA based on ANG (Hsa)
- adh7: implicated via orthology, IEA based on ADH1C (Hsa)
- cbx7: marker via orthology, IEA based on CBX7 (Hsa)
- ogg1: implicated via orthology, IEA based on OGG1 (Hsa)
- abo.2: implicated via orthology, IEA based on ABO (Hsa)
- atr: implicated via orthology, IEA based on ATR (Hsa)
- adam15: marker via orthology, IEA based on ADAM15 (Hsa)
- xpc: implicated via orthology, IEA based on XPC (Hsa)
- smad7: marker via orthology, IEA based on SMAD7 (Hsa)
- LOC100493872: marker via orthology, IEA based on A4GNT (Hsa)
- brca2: implicated via orthology, IEA based on BRCA2 (Hsa)
- LOC101734865: implicated via orthology, IEA based on ABO (Hsa)
- faslg: marker via orthology, IEA based on FASLG (Hsa) | implicated via orthology, IEA based on FASLG (Hsa)
- ret: marker via orthology, IEA based on RET (Hsa)
- adh1a: implicated via orthology, IEA based on ADH1C (Hsa)
- LOC116406760: implicated via orthology, IEA based on ABO (Hsa)
- cdkn2b: implicated via orthology, IEA based on CDKN2A (Hsa)
- tymp: implicated via orthology, IEA based on TYMP (Hsa)
- xpo1: marker via orthology, IEA based on XPO1 (Hsa)
- fgf2: marker via orthology, IEA based on FGF2 (Hsa)
- alb: marker via orthology, IEA based on ALB (Hsa)
- pfn1: marker via orthology, IEA based on PFN1 (Hsa)
- bub1b: marker via orthology, IEA based on BUB1B (Hsa)
- hspb1: implicated via orthology, IEA based on HSPB1 (Hsa)
- LOC100495967: marker via orthology, IEA based on A4GNT (Hsa)
- itga4: implicated via orthology, IEA based on ITGA4 (Hsa)
- tgfbr2: marker via orthology, IEA based on TGFBR2 (Hsa) | implicated via orthology, IEA based on TGFBR2 (Hsa)
- adam9: marker via orthology, IEA based on ADAM9 (Hsa)
- LOC100494903: marker via orthology, IEA based on ICAM1 (Hsa)
- LOC116410858: marker via orthology, IEA based on A4GNT (Hsa)
- serpina1: marker via orthology, IEA based on SERPINA1 (Hsa)
- nuf2: marker via orthology, IEA based on NUF2 (Hsa)
- egf: marker via orthology, IEA based on EGF (Hsa)
- rela: marker via orthology, IEA based on RELA (Hsa)
- chek1: implicated via orthology, IEA based on CHEK1 (Hsa)
- nap1l1: implicated via orthology, IEA based on NAP1L1 (Hsa)
- egfr: implicated via orthology, IEA based on EGFR (Hsa)
- abcc2: marker via orthology, IEA based on ABCC2 (Hsa)
- LOC100497191: marker via orthology, IEA based on A4GNT (Hsa)
- sel1l: implicated via orthology, IEA based on SEL1L (Hsa)
- b3galt5.5: marker via orthology, IEA based on B3GALT5 (Hsa)
- igf1: implicated via orthology, IEA based on IGF1 (Hsa)
- ercc1 (excision repair cross-complementation group 1): implicated via orthology, IEA based on ERCC1 (Hsa)
- ezh2: marker via orthology, IEA based on Ezh2 (Rno)
- igf1r (insulin like growth factor 1 receptor): implicated via orthology, IEA based on IGF1R (Hsa)
- LOC100497665: marker via orthology, IEA based on A4GNT (Hsa)
- bad: implicated via orthology, IEA based on BAD (Hsa)
- LOC100492379: marker via orthology, IEA based on A4GNT (Hsa)
- ncam1: implicated via orthology, IEA based on NCAM1 (Hsa) | marker via orthology, IEA based on NCAM1 (Hsa)
- ntrk1: marker via orthology, IEA based on NTRK1 (Hsa)
- smo: marker via orthology, IEA based on SMO (Hsa)
- nos2: marker via orthology, IEA based on NOS2 (Hsa)
- adh6: implicated via orthology, IEA based on ADH1C (Hsa)
- paf1: implicated via orthology, IEA based on PAF1 (Sce)
- alox5: marker via orthology, IEA based on ALOX5 (Hsa)
- LOC101733668: marker via orthology, IEA based on A4GNT (Hsa)
- acvr2a (activin A receptor type 2A): marker via orthology, IEA based on ACVR2A (Hsa)
- arpc1a: implicated via orthology, IEA based on ARPC1A (Hsa)
- il13ra2: implicated via orthology, IEA based on IL13RA2 (Hsa)
- ilk: implicated via orthology, IEA based on ILK (Hsa)
- agtr2 (angiotensin II receptor type 2): marker via orthology, IEA based on AGTR2 (Hsa)
- ercc2: implicated via orthology, IEA based on ERCC2 (Hsa)
- bag3: marker via orthology, IEA based on BAG3 (Hsa)
- vcam1: marker via orthology, IEA based on VCAM1 (Hsa)
- mpo: implicated via orthology, IEA based on MPO (Hsa)
- mtrr: implicated via orthology, IEA based on MTRR (Hsa)
- rap1gap: marker via orthology, IEA based on RAP1GAP (Hsa)
- thbs1: implicated via orthology, IEA based on THBS1 (Hsa) | marker via orthology, IEA based on THBS1 (Hsa)
- b3galt5.6: marker via orthology, IEA based on B3GALT5 (Hsa)
- epha3: implicated via orthology, IEA based on EPHA3 (Hsa)
- cyct: implicated via orthology, IEA based on CYCS (Hsa)
- gdnf: marker via orthology, IEA based on GDNF (Hsa)
- dpyd: implicated via orthology, IEA based on DPYD (Hsa) | marker via orthology, IEA based on DPYD (Hsa)
- met: marker via orthology, IEA based on Met (Rno); IEA based on MET (Hsa)
- b3galt5l: marker via orthology, IEA based on B3GALT5 (Hsa)
- men1: implicated via orthology, IEA based on MEN1 (Hsa)
- apaf1: marker via orthology, IEA based on APAF1 (Hsa)
- itga9: implicated via orthology, IEA based on ITGA9 (Hsa)
- ahr (aryl hydrocarbon receptor): marker via orthology, IEA based on AHR (Hsa)
- tcf7l2: implicated via orthology, IEA based on TCF7L2 (Hsa)
- ppard (peroxisome proliferator activated receptor delta): marker via orthology, IEA based on PPARD (Hsa)
- anxa1.3: implicated via orthology, IEA based on ANXA1 (Hsa)
- LOC100493555: marker via orthology, IEA based on A4GNT (Hsa)
- wnt9a: implicated via orthology, IEA based on WNT9A (Hsa)
- smad2: marker via orthology, IEA based on SMAD2 (Hsa)
- kdr: implicated via orthology, IEA based on KDR (Hsa)
- LOC100490508: marker via orthology, IEA based on A4GNT (Hsa)
- casp8: implicated via orthology, IEA based on CASP8 (Hsa)
- pdgfra: marker via orthology, IEA based on PDGFRA (Hsa)
- b3galt5.3: marker via orthology, IEA based on B3GALT5 (Hsa)
- LOC100488099 (NADP-dependent alcohol dehydrogenase): implicated via orthology, IEA based on ADH1C (Hsa)
- l1cam: implicated via orthology, IEA based on L1CAM (Hsa)
- artn: marker via orthology, IEA based on ARTN (Hsa)
- sod1: marker via orthology, IEA based on SOD1 (Hsa)
- rabl3: implicated via orthology, IEA based on RABL3 (Hsa)
- LOC100491571: implicated via orthology, IEA based on ABO (Hsa)
- e2f1: marker via orthology, IEA based on E2f1 (Rno)
- polb: implicated via orthology, IEA based on POLB (Hsa)
- mmp9.2: marker via orthology, IEA based on MMP9 (Hsa)
- uck2: marker via orthology, IEA based on UCK2 (Hsa)
- slco2b1: marker via orthology, IEA based on SLCO2B1 (Hsa)
- cdc42: marker via orthology, IEA based on CDC42 (Hsa)
- daxx (death-associated protein 6): marker via orthology, IEA based on DAXX (Hsa)
- acvr1b: implicated via orthology, IEA based on ACVR1B (Hsa)
- LOC100494743: marker via orthology, IEA based on ICAM1 (Hsa)
- itga11: implicated via orthology, IEA based on ITGA11 (Hsa)
- vhl: implicated via orthology, IEA based on VHL (Hsa)
- lig4: implicated via orthology, IEA based on LIG4 (Hsa)
- LOC100486839: implicated via orthology, IEA based on ADH1C (Hsa)
- dnmt1: marker via orthology, IEA based on DNMT1 (Hsa)
- bmi1: marker via orthology, IEA based on BMI1 (Hsa)
- cat.3: marker via orthology, IEA based on CAT (Hsa)
- LOC100491742: implicated via orthology, IEA based on ABO (Hsa)
- cldn4: marker via orthology, IEA based on CLDN4 (Hsa)
- fancc: implicated via orthology, IEA based on FANCC (Hsa)
- LOC100493218: marker via orthology, IEA based on A4GNT (Hsa)
- hgf: marker via orthology, IEA based on HGF (Hsa)
- rxra: implicated via orthology, IEA based on RXRA (Hsa)
- LOC116412004: marker via orthology, IEA based on MUC16 (Hsa)
- aldh2: implicated via orthology, IEA based on ALDH2 (Hsa)
- ccl20: marker via orthology, IEA based on CCL20 (Hsa)
- stk11: implicated via orthology, IEA based on STK11 (Hsa)
- hdac1: marker via orthology, IEA based on HDAC1 (Hsa)
- acvr1: marker via orthology, IEA based on ACVR1 (Hsa)
- XB5857568: marker via orthology, IEA based on APOA1 (Hsa)
- mgat4a: marker via orthology, IEA based on MGAT4A (Hsa)
- tp53 (tumor protein p53): implicated via orthology, IEA based on TP53 (Hsa)
- LOC100496615: marker via orthology, IEA based on ANG (Hsa)
- palb2: implicated via orthology, IEA based on PALB2 (Hsa)
- abcc5: marker via orthology, IEA based on ABCC5 (Hsa)
- xrcc1: implicated via orthology, IEA based on XRCC1 (Hsa)
- sf3b4: marker via orthology, IEA based on SF3B4 (Hsa)
- braf: implicated via orthology, IEA based on BRAF (Hsa)
- muc6 (mucin 6, oligomeric mucus/gel-forming): marker via orthology, IEA based on MUC6 (Hsa)
- agr2: marker via orthology, IEA based on AGR2 (Hsa)
- mtor (mechanistic target of rapamycin kinase): implicated via orthology, IEA based on Mtor (Rno)
- LOC100491908 (histo-blood group ABO system transferase): implicated via orthology, IEA based on ABO (Hsa)
- ptgs2: implicated via orthology, IEA based on PTGS2 (Hsa) | marker via orthology, IEA based on PTGS2 (Hsa)
- LOC100490678: marker via orthology, IEA based on A4GNT (Hsa)
- ptch1 (patched 1): marker via orthology, IEA based on PTCH1 (Hsa)
- muc1: marker via orthology, IEA based on MUC1 (Hsa) | implicated via orthology, IEA based on MUC1 (Hsa)
- LOC100487777: implicated via orthology, IEA based on ADH1C (Hsa)
- mgmt: marker via orthology, IEA based on MGMT (Hsa)
- mthfr: implicated via orthology, IEA based on MTHFR (Hsa)
- abcc3: marker via orthology, IEA based on ABCC3 (Hsa)
- fanca: implicated via orthology, IEA based on FANCA (Hsa)
- il6: marker via orthology, IEA based on IL6 (Hsa)
- mmp2: marker via orthology, IEA based on MMP2 (Hsa)
- tgfa: marker via orthology, IEA based on TGFA (Hsa) | implicated via orthology, IEA based on Tgfa (Rno)
- cftr: implicated via orthology, IEA based on CFTR (Hsa)
- ccnd1: marker via orthology, IEA based on CCND1 (Hsa) | implicated via orthology, IEA based on CCND1 (Hsa)
- lig3: implicated via orthology, IEA based on LIG3 (Hsa)
- LOC101730710 (glutathione S-transferase P 1): implicated via orthology, IEA based on GSTP1 (Hsa)
- palld: implicated via orthology, IEA based on PALLD (Hsa)
- manf (mesencephalic astrocyte-derived neurotrophic factor): implicated via orthology, IEA based on MANF (Hsa)
- LOC116410910: marker via orthology, IEA based on A4GNT (Hsa)
- LOC116412125: marker via orthology, IEA based on RAP1GAP (Hsa)
- aldh1a1: marker via orthology, IEA based on ALDH1A1 (Hsa)
- abo: implicated via orthology, IEA based on ABO (Hsa)
- akt1: implicated via orthology, IEA based on AKT1 (Hsa) | marker via orthology, IEA based on AKT1 (Hsa)
- bag4 (BAG cochaperone 4): marker via orthology, IEA based on BAG4 (Hsa)
- a4gnt: marker via orthology, IEA based on A4GNT (Hsa)
- il4r: marker via orthology, IEA based on IL4R (Hsa)
- b3galt5.4: marker via orthology, IEA based on B3GALT5 (Hsa)
- ccl20a: marker via orthology, IEA based on CCL20 (Hsa)
- LOC101733902: marker via orthology, IEA based on A4GNT (Hsa)
- bcl2l1: implicated via orthology, IEA based on BCL2L1 (Hsa)
- b3galt5.2: marker via orthology, IEA based on B3GALT5 (Hsa)
- recql: implicated via orthology, IEA based on RECQL (Hsa)
- adm: implicated via orthology, IEA based on ADM (Hsa)
- rad54l: implicated via orthology, IEA based on RAD54L (Hsa)
- snw1: implicated via orthology, IEA based on SNW1 (Hsa)
- mki67: marker via orthology, IEA based on MKI67 (Hsa) | implicated via orthology, IEA based on MKI67 (Hsa)
- muc4.2: implicated via orthology, IEA based on MUC4 (Hsa) | marker via orthology, IEA based on MUC4 (Hsa)
- pparg: implicated via orthology, IEA based on PPARG (Hsa)
- atrx: marker via orthology, IEA based on ATRX (Hsa)
- a4galtl: marker via orthology, IEA based on A4GNT (Hsa)
- LOC100490385: implicated via orthology, IEA based on GSTP1 (Hsa)
- capn10 (calpain 10): implicated via orthology, IEA based on CAPN10 (Hsa)
- LOC100494545: marker via orthology, IEA based on A4GNT (Hsa)
- cxcr4: marker via orthology, IEA based on CXCR4 (Hsa)
- map2k4: implicated via orthology, IEA based on MAP2K4 (Hsa)
- LOC100493232: marker via orthology, IEA based on A4GNT (Hsa)
- xrcc2: implicated via orthology, IEA based on XRCC2 (Hsa)
- apoa4: marker via orthology, IEA based on APOA4 (Hsa)
- cap1: marker via orthology, IEA based on CAP1 (Hsa)
- apc (adenomatous polyposis coli): implicated via orthology, IEA based on APC (Hsa)
- lum: marker via orthology, IEA based on LUM (Hsa)
- cyp17a1: implicated via orthology, IEA based on CYP17A1 (Hsa)
- sod2 (superoxide dismutase 2): marker via orthology, IEA based on SOD2 (Hsa) | implicated via orthology, IEA based on SOD2 (Hsa)
- LOC101733382: marker via orthology, IEA based on A4GNT (Hsa)
- LOC100494225: marker via orthology, IEA based on A4GNT (Hsa)
- brca1: implicated via orthology, IEA based on BRCA1 (Hsa)
- LOC105948365: marker via orthology, IEA based on IL4R (Hsa)
- rrm2.2 (ribonucleotide reductase M2, gene 2): implicated via orthology, IEA based on RRM2 (Hsa)
- il10: marker via orthology, IEA based on IL10 (Hsa) | implicated via orthology, IEA based on IL10 (Hsa)
- eif4a3: marker via orthology, IEA based on EIF4A3 (Hsa)
- smad4: implicated via orthology, IEA based on SMAD4 (Hsa)
- cckar (cholecystokinin A receptor): marker via orthology, IEA based on CCKAR (Hsa), Cckar (Rno)
- ins: implicated via orthology, IEA based on INS (Hsa)
- cacybp: marker via orthology, IEA based on CACYBP (Hsa)
- LOC100492907: implicated via orthology, IEA based on ABO (Hsa)
- b3galt5: marker via orthology, IEA based on B3GALT5 (Hsa)
- apoe: marker via orthology, IEA based on APOE (Hsa)
- apoa1: marker via orthology, IEA based on APOA1 (Hsa)
- bid: implicated via orthology, IEA based on BID (Hsa)
- cat.2: marker via orthology, IEA based on CAT (Hsa)

Further genes annotated to more specific terms (76):
ace, ace2, adam33, adgrb1, akr7a2, anxa2, anxa5, apoc1, btc, calr, ccne1, ccne2, cd40, cd59, cdk6, cdkn1a, chd3, eif5a2, fetubl.4, foxm1, fubp1, glipr2, got1, gstt1, hnrnpa2b1,
hras, hspa8, jak1, kdm2b, krasl, krt7, LOC100495232, LOC100495470, LOC100496190, LOC100497187, LOC116409832, LOC116410964, map2k1, mapk1, mapk10, mapk8, mcm7, mdm2, muc17, myc, nfkb1, nme2, nras, ntrk3, pax6,
pcsk1, pik3cg, pik3r2, plat, pld1, pms1, ptprb, ptprm, rac1, raf1, rala, ralb, ralbp1, rnf2, slc2a2, smad10, src, sstr4, tgfb2, tgfbr1, tmprss3, tp63, tp73, tsc2, vegfd,
vnn1
